microRNA set: ST8SIA4
Species: Homo sapiens
Database: miEAA, NPInter mature

microRNAs (44):
- hsa-miR-10a-3p
- hsa-miR-1193
- hsa-miR-1276
- hsa-miR-1279
- hsa-miR-135a-5p
- hsa-miR-135b-3p
- hsa-miR-138-2-3p
- hsa-miR-140-3p
- hsa-miR-142-3p
- hsa-miR-144-3p
- hsa-miR-149-3p
- hsa-miR-186-3p
- hsa-miR-200a-3p
- hsa-miR-200b-3p
- hsa-miR-200c-3p
- hsa-miR-2116-3p
- hsa-miR-216a-3p
- hsa-miR-22-3p
- hsa-miR-23a-3p
- hsa-miR-23b-3p
- hsa-miR-24-2-5p
- hsa-miR-26b-3p
- hsa-miR-298
- hsa-miR-302c-3p
- hsa-miR-3123
- hsa-miR-3133
- hsa-miR-3163
- hsa-miR-330-3p
- hsa-miR-340-3p
- hsa-miR-371a-3p
- hsa-miR-373-3p
- hsa-miR-4272
- hsa-miR-4284
- hsa-miR-4311
- hsa-miR-539-5p
- hsa-miR-548x-3p
- hsa-miR-550a-3p
- hsa-miR-576-3p
- hsa-miR-583
- hsa-miR-607
- hsa-miR-616-3p
- hsa-miR-802
- hsa-miR-877-3p
- hsa-miR-888-3p
